Organism: Homo sapiens
Source: Harmonizome dataset GAD Gene-Disease Associations
Set type: disease
Association: gene-disease associations curated from genetic association studies
Measurement: genetic association by data aggregation from genome-wide association and other genetic association studies

Genes (53):
IL17A MT-TS1 ABCB1 MIR196A2 TP53 TYMS PGC PTPRCAP HSPA1A MYCL IL1RN HSPA1B FCGR3A LTA IL10 GNAS TNF EGFR MT-TF MLH1 IL1B GSTT1 CYP2E1 GSTM3 MT-ND5
DNMT3B ERCC2 MT-CO3 MT-ND2 CXCL8 MSH2 MSH6 CYP2A6 CTLA4 CYP1A1 ERCC1 TGFBR2 CDH1 XRCC3 UGT1A7 ATM GSTM1 HSPA1L KRAS FCGR2A MTHFR TGFA ERBB2 MT-ND1 IL17F
XRCC4 OGG1 GSTP1

Gene set: gastric cancer
disease cluster belonging to disease group cancer (Genetic Association Database)
